Organism: Homo sapiens
Source: Harmonizome dataset DISEASES Text-mining Gene-Disease Association Evidence Scores 2025
Set type: disease
Association: gene-disease associations from automated text-mining of biomedical literature
Measurement: association by text-mining

Genes (347):
AFP, VANGL1, CELSR1, SHROOM3, VANGL2, GRHL3, MTHFR, FLVCR2, FZD6, SCRIB, PRICKLE1, TRIM36, ZIC2, MTRR, SHH, KIF7, GLDC, MTHFD1, MTR, PAX3, PRICKLE2, PRICKLE4, DVL1, SELENOH, DVL2,
PRICKLE3, PTK7, FOLR1, NUAK2, ARX, PAX6, FOLR2, NAP1L2, SLC19A1, HYLS1, MTHFD1L, CITED2, DHFR, OTX2, ALX1, ACHE, FLVCR1, DVL3, CEP55, SLC46A1, DHFR2, FZD3, MID1, CECR2, TMEM67,
ALX3, TULP3, SHMT1, FOXN1, GLI3, TFAP2A, RPGRIP1L, ITPK1, PAPPA, BHMT, COL4A1, DACT1, CC2D2A, TUBA1A, AKAIN1, C2CD3, KIAA0586, CLUL1, SLC15A5, CD320, FZD9, SLC25A32, PTPRU, LRP6, PCMT1,
EFNA5, NDE1, WDR62, HES3, PARD3, ZIC1, CDON, SIX3, ARL13B, FREM2, GGH, GRHL2, TMEM216, SLC35B1, GCSH, LRP2, FOXG1, FGF8, SLC49A3, CYP26A1, ZIC3, MID2, B3GALNT2, SEC24B, RARG,
CDX4, FOLR3, TCN2, CELSR2, OXT, PHACTR4, PTCH1, MARCKSL1, TTC21B, BMP4, TP53, SPHKAP, EPHA7, ANKRD6, CYP26B1, TCTN2, MARCKS, CTNNB1, KATNBL1, GPR161, CEP290, AMT, ENOSF1, L1CAM, GBX2,
RAD9B, ALDH1A2, SOX2, MAP3K4, SLC10A6, ESPNL, SHROOM2, DNMT3B, MTHFD2, POMC, SLC10A5, CHRD, TGIF1, BHMT2, B9D1, INTU, COBL, CBS, CELSR3, INS, GLI2, MESP2, WNT5A, INVS, TCTN3,
MYO1E, NES, WNT3A, PAX1, TMEM231, WDR81, DYNC2H1, MSX1, TYMS, COL4A2, EMX2, EPHA1, CASP3, SOX3, CYP26C1, CSH1, TFAP2B, CUBN, DAAM1, FKBP8, GAPDH, HESX1, TBX6, CSH2, IFT122,
WNT1, ALB, LMNB1, IZUMO1R, ISL1, KATNAL2, DISP2, IFT88, SHROOM1, MKS1, HOXB1, GLI1, FUZ, EOMES, TBR1, SOX10, KIF3A, IFT172, TMTC3, SARDH, SLC10A4, TCN1, TCTN1, LGALS1, PHC3,
TCOF1, FZD1, SMO, FGF10, IRF6, ASPM, CDH2, APAF1, ARHGAP36, KIF20B, DSE, OFD1, KAT2A, ANKRD9, DMGDH, TUBB2B, FLNA, EMX1, FOXD3, CCDC88C, CRB1, LHX5, VCL, MYOM1, MYH14,
CDH17, CETN1, SUFU, TMPRSS7, FGF4, SLC35A4, PAX7, THOC1, NPHP1, TMEM107, H3-4, H3C13, H3-5, FGF20, BOC, FGF17, MTHFD2L, ESX1, PTGDS, GREM2, H3-3B, SLC35H1, H3C12, ARFGEF2, PLPPR5,
TRIM46, SLC35E1, FGF22, FGF16, ATP13A5, FGF6, LAMB1, CEP63, ABCD4, AHCY, FGF5, FGF18, RHOA, RAB23, SLC35A5, FGF3, MDM2, SLC35B3, FGF9, CLDN17, RNF157, FOXA2, FJX1, WNT4, AP1S2,
POMGNT2, PDGFRA, KLHL15, SLC6A18, POMK, TJP1, TRIM4, ACTB, IFT57, TRIM67, FGF7, VASP, SLC2A14, NDEL1, DCX, SLC35D2, TBX1, RBFOX3, AXIN2, PRR7, KAT2B, FOLH1, SLC10A3, GAS1, POU5F1,
JUN, HCCS, IFNAR1, COLEC12, ADCY3, SEC24C, FBXO31, NOG, CPLANE1, SLF1, EPHA5, PXDN, SLC10A7, CASP9, LMBRD1, BDNF, PXDNL, PROP1, STIL, PQBP1, GFAP, HOXA2, SMCHD1, LHX1, TUBG1,
U2SURP, LHX2, CFL1, PSG1, MDM4, EMG1, FGFR1, TRIM71, SLC44A3, LHX3, BMP2, WDR19, MCPH1, PAX2, NKX1-2, CYP3A7, NEDD4L, TFAP2D, SLC5A3, ZIC5, SLC2A13, PAFAH1B1

Gene list: Anencephaly
